# nrcam

Organism: Homo sapiens
Source: Harmonizome dataset GeneRIF Biological Term Annotations
Set type: biological term
Association: gene-biological term associations from literature-supported statements describing functions of genes
Measurement: association by literature curation

neuronal cell adhesion molecule. Cell adhesion molecules (CAMs) are members of the immunoglobulin superfamily. This gene encodes a neuronal cell adhesion molecule with multiple immunoglobulin-like C2-type domains and fibronectin type-III domains. This ankyrin-binding protein is involved in neuron-neuron adhesion and promotes directional signaling during axonal cone growth. This gene is also expressed in non-neural tissues and may play a general role in cell-cell communication via signaling from its intracellular domain to the actin cytoskeleton during directional cell migration. Allelic variants of this gene have been associated with autism and addiction vulnerability. Alternative splicing results in multiple transcript variants encoding different isoforms. [provided by RefSeq, Jul 2008] (NCBI Entrez Gene Database, 4897)

Genes (8):
CTNNB1 CYP1A1 CYP1A2 ESM1 LEF1 NRCAM SKI TGFBI
